lower humeral bristle
Drosophila melanogaster, FlyBase phenotype annotations (phenotypic class, or the anatomical structure affected)

The most ventral of the humeral bristles.

Identifier: FBbt:00004251
Synonyms: lower-humeral bristle
Parent terms: is a humeral bristle

Genes whose perturbation gives this phenotype (2):
- Antp (Antennapedia): Antp<Hu> PMID:811500
- Ras64B (Ras oncogene at 64B): Ras64B<Val14.hs> (maternal effect) PMID:2838380; Ras64B<Val14> (maternal effect) PMID:2838380
